Gene group: Solute carrier family 68 (SLC68)
Species: Homo sapiens
Database: HGNC gene groups
Identifier: HGNC group 2276
Parent terms: subgroup of Solute carrier families (SLC)

Members (2):
- SLC68A1 (solute carrier family 68 member 1)
- SLC68A2P (solute carrier family 68 member 2, pseudogene)
